PICK1 (Homo sapiens): relations recorded in curated interaction databases

PICK1 interacts with ABT1 (IntAct/BioGRID) [PMID 32296183]; ACAD11 (BioGRID) [PMID 33961781]; AEBP2 (IntAct/BioGRID) [PMID 32296183]; AFDN (HPRD) [PMID 15811349]; AIRE (IntAct) [PMID 35914814]; AKAP11 (BioGRID) [PMID 33961781]; AKAP9 (IntAct) [PMID 31413325]; AKT1 (IntAct/BioGRID) [PMID 25640309]; AKT2 (IntAct/BioGRID) [PMID 32296183]; ALKBH8 (IntAct/BioGRID) [PMID 32296183]; AMIGO1 (IntAct/BioGRID) [PMID 26186194, 28514442, 33961781]; AP1M1 (IntAct/BioGRID) [PMID 32296183]; AP1S1 (IntAct/BioGRID) [PMID 32296183]; APTX (IntAct/BioGRID/HPRD) [PMID 16713569]; AQP1 (HPRD) [PMID 10839360]; ARF1 (BIND/HPRD) [PMID 10623590]; ARF3 (BIND/HPRD) [PMID 10623590]; ARFIP1 (IntAct/BioGRID) [PMID 26186194, 28514442, 33961781]; ARHGEF3 (IntAct/BioGRID) [PMID 32296183]; ARHGEF5 (IntAct/BioGRID) [PMID 32296183]; ARL15 (BioGRID) [PMID 33961781]; ARL6IP1 (IntAct/BioGRID) [PMID 32296183]; ARMCX1 (IntAct/BioGRID) [PMID 32296183]; ARX (IntAct/BioGRID) [PMID 21653829]; ASIC1 (BIND/IntAct/BioGRID/HPRD) [PMID 11802773, 12578970, 33961781].
PICK1 interacts with ASIC2 (BIND/IntAct/HPRD) [PMID 11739374, 11802773]; ASNS (BioGRID) [PMID 33961781]; ATOSB (IntAct/BioGRID) [PMID 32296183]; ATP11A (IntAct/BioGRID) [PMID 26186194, 28514442]; ATP5IF1 (IntAct/BioGRID) [PMID 32296183]; ATP6AP1 (IntAct/BioGRID) [PMID 26186194, 28514442, 33961781]; ATP6AP2 (IntAct/BioGRID) [PMID 26186194, 28514442, 33961781]; ATXN1L (BioGRID) [PMID 16713569]; ATXN3 (IntAct/BioGRID/HPRD) [PMID 16713569]; ATXN7 (IntAct/BioGRID/HPRD) [PMID 16713569]; ATXN7L3 (IntAct/BioGRID/HPRD) [PMID 16713569]; AVPI1 (IntAct/BioGRID) [PMID 32296183]; BAHD1 (IntAct/BioGRID) [PMID 32296183]; BCL2L14 (IntAct/BioGRID) [PMID 32296183]; BEX1 (IntAct/BioGRID) [PMID 32296183]; BIN3 (IntAct/BioGRID) [PMID 26186194, 28514442, 33961781]; BLK (IntAct/BioGRID) [PMID 32296183]; BLOC1S2 (IntAct/BioGRID) [PMID 32296183]; BMI1 (IntAct) [PMID 34316702]; BNC1 (BioGRID) [PMID 11802773]; BOLA3 (IntAct/BioGRID) [PMID 32296183]; BRD1 (IntAct/BioGRID) [PMID 32296183]; BTG2 (HPRD) [PMID 11237868]; BUD31 (IntAct/BioGRID) [PMID 32296183]; BYSL (IntAct/BioGRID) [PMID 32296183].
PICK1 interacts with C1orf35 (IntAct/BioGRID) [PMID 32296183]; C2CD5 (IntAct/BioGRID) [PMID 32296183]; C4orf46 (IntAct/BioGRID) [PMID 32296183]; C8orf33 (IntAct/BioGRID) [PMID 32296183]; CACNA1C (IntAct/BioGRID) [PMID 21653829]; CARD9 (IntAct/BioGRID) [PMID 32296183]; CBX8 (IntAct/BioGRID) [PMID 32296183]; CCDC102B (IntAct/BioGRID) [PMID 32296183]; CCDC103 (IntAct/BioGRID) [PMID 32296183]; CCDC187 (BioGRID) [PMID 32296183]; CCNH (IntAct/BioGRID) [PMID 32296183]; CDC42EP2 (IntAct/BioGRID) [PMID 32296183]; CDC73 (IntAct/BioGRID) [PMID 32296183]; CDCA7L (IntAct/BioGRID) [PMID 32296183]; CDK2AP1 (IntAct/BioGRID) [PMID 32296183]; CDKL3 (IntAct/BioGRID) [PMID 32296183]; CDKN2B (IntAct/BioGRID) [PMID 32296183]; CDKN2D (IntAct/BioGRID) [PMID 32296183]; CEP19 (IntAct/BioGRID) [PMID 32296183]; CEP290 (IntAct/BioGRID) [PMID 32296183]; CEP44 (BioGRID) [PMID 33961781]; CEP57L1 (IntAct/BioGRID) [PMID 32296183]; CEP89 (IntAct/BioGRID) [PMID 26186194, 28514442, 32296183, 33961781]; CEP95 (IntAct/BioGRID) [PMID 32296183]; CGGBP1 (IntAct/BioGRID) [PMID 32296183].
PICK1 interacts with CHMP1B (IntAct/BioGRID) [PMID 32296183]; CIC (IntAct/BioGRID/HPRD) [PMID 16713569]; COIL (IntAct/BioGRID/HPRD) [PMID 16713569]; CPNE2 (IntAct/BioGRID) [PMID 32296183]; CPNE7 (IntAct/BioGRID) [PMID 32296183]; CRY2 (IntAct/BioGRID) [PMID 32296183]; CSNK2A2 (IntAct/BioGRID) [PMID 32296183]; CTNNB1 (HPRD) [PMID 15811349]; CTSG (IntAct/BioGRID) [PMID 32296183]; CUTC (IntAct/BioGRID) [PMID 32296183]; CWF19L2 (IntAct/BioGRID) [PMID 32296183]; CYP21A2 (IntAct/BioGRID) [PMID 32296183]; DCTD (IntAct/BioGRID) [PMID 32296183]; DCUN1D5 (IntAct/BioGRID) [PMID 32296183]; DDX55 (IntAct/BioGRID) [PMID 32296183]; DDX6 (IntAct/BioGRID) [PMID 32296183]; DEFB110 (BioGRID) [PMID 33961781]; DELEC1 (BioGRID) [PMID 33961781]; DLG4 (IntAct/BioGRID) [PMID 21653829]; DMC1 (IntAct/BioGRID) [PMID 32296183]; DMD (IntAct/BioGRID) [PMID 32296183]; DNAJB13 (IntAct/BioGRID) [PMID 32296183]; DNMT1 (IntAct/BioGRID) [PMID 21653829]; DNTTIP1 (IntAct/BioGRID) [PMID 32296183]; DNTTIP2 (IntAct/BioGRID) [PMID 32296183].
PICK1 interacts with DPEP1 (IntAct/BioGRID) [PMID 28514442, 33961781]; DPF2 (IntAct/BioGRID) [PMID 32296183]; DRAP1 (IntAct/BioGRID) [PMID 32296183]; DSCR9 (IntAct) [PMID 35914814]; DSE (IntAct/BioGRID) [PMID 26186194, 28514442, 33961781]; DTNB (IntAct/BioGRID) [PMID 32296183]; DUSP29 (IntAct/BioGRID) [PMID 32296183]; EAF1 (IntAct/BioGRID) [PMID 32296183]; EEF2KMT (IntAct/BioGRID) [PMID 32296183]; EFHC2 (IntAct/BioGRID) [PMID 32296183]; EFNB1 (IntAct/BioGRID/HPRD) [PMID 9883737, 26186194, 28514442, 33961781]; EFNB2 (IntAct/BioGRID/HPRD) [PMID 15458844, 26186194, 28514442]; EFNB3 (BioGRID) [PMID 33961781]; EHD2 (IntAct/BioGRID) [PMID 21988832]; EHHADH (IntAct/BioGRID) [PMID 32296183]; EIF1AD (IntAct/BioGRID) [PMID 32296183]; EIF3CL (IntAct) [PMID 31413325]; EIF3D (IntAct/BioGRID) [PMID 32296183]; EIF4A3 (IntAct/BioGRID) [PMID 32296183]; EIF4EBP1 (IntAct/BioGRID) [PMID 32296183]; EIF4H (IntAct/BioGRID) [PMID 32296183]; EIF5A (IntAct/BioGRID) [PMID 32296183]; ENKD1 (IntAct/BioGRID) [PMID 32296183]; EPHA7 (IntAct/BioGRID) [PMID 26186194, 28514442, 33961781]; EPHB2 (BioGRID/HPRD) [PMID 9883737, 33961781].
PICK1 interacts with EPM2AIP1 (IntAct/BioGRID) [PMID 32296183]; ERBB2 (BioGRID/HPRD) [PMID 11278603]; ERBIN (BioGRID) [PMID 11278603]; ESCO2 (IntAct/BioGRID) [PMID 32296183]; EXOSC5 (IntAct/BioGRID) [PMID 32296183]; F11R (IntAct/BioGRID/HPRD) [PMID 15811349, 26186194, 28514442, 33961781]; FAM117A (IntAct/BioGRID) [PMID 26186194, 28514442, 33961781]; FAM161A (IntAct/BioGRID) [PMID 32296183]; FAM161B (IntAct/BioGRID) [PMID 32296183]; FAM219B (IntAct/BioGRID) [PMID 32296183]; FAM90A1 (IntAct/BioGRID) [PMID 32296183]; FAM9A (IntAct/BioGRID) [PMID 32296183]; FAS (BioGRID) [PMID 33961781]; FBF1 (BioGRID) [PMID 33961781]; FBXL3 (IntAct/BioGRID) [PMID 32296183]; FBXL8 (IntAct/BioGRID) [PMID 32296183]; FGF16 (IntAct/BioGRID) [PMID 32296183]; FHOD1 (IntAct/BioGRID) [PMID 26186194, 28514442, 33961781]; FKBP6 (IntAct/BioGRID) [PMID 32296183]; FLYWCH1 (IntAct/BioGRID) [PMID 32296183]; FMR1 (IntAct/BioGRID) [PMID 21653829, 31413325]; FXN (IntAct/BioGRID/HPRD) [PMID 16713569]; FXR2 (IntAct/BioGRID) [PMID 21653829]; GADD45GIP1 (IntAct/BioGRID) [PMID 32296183]; GAS2L2 (IntAct/BioGRID) [PMID 32296183].
PICK1 interacts with GFI1 (IntAct/BioGRID/HPRD) [PMID 16713569]; GFI1B (IntAct/BioGRID/HPRD) [PMID 16713569]; GLYCTK (IntAct/BioGRID) [PMID 32296183]; GNPTAB (IntAct/BioGRID) [PMID 26186194, 28514442, 33961781]; GNPTG (BioGRID) [PMID 33961781]; GPATCH11 (IntAct/BioGRID) [PMID 32296183]; GPATCH2 (IntAct/BioGRID) [PMID 26186194, 28514442, 32296183]; GPC4 (IntAct/BioGRID) [PMID 32296183]; GPKOW (IntAct/BioGRID) [PMID 32296183]; GPR37 (BioGRID) [PMID 24749734]; GRB10 (IntAct/BioGRID) [PMID 32296183]; GRB7 (IntAct/BioGRID) [PMID 32296183]; GRIA1 (BioGRID/HPRD) [PMID 11891216]; GRIA2 (BioGRID/HPRD) [PMID 10027300, 11891216, 16055064, 22232691, 24749734]; GRIA3 (BioGRID/HPRD) [PMID 10027300, 11891216]; GRIA4 (BioGRID/HPRD) [PMID 10027300, 11891216]; GRIK1 (IntAct/BioGRID/HPRD) [PMID 12597860, 35914814]; GRIK2 (BioGRID/HPRD) [PMID 12597860, 18692513]; GRIP1 (HPRD) [PMID 16055064]; GRM3 (BioGRID/HPRD) [PMID 11891216]; GRM7 (BIND/BioGRID/HPRD) [PMID 11007882, 11891216]; GRXCR1 (IntAct/BioGRID) [PMID 32296183]; GTF2E2 (IntAct/BioGRID) [PMID 32296183]; GTPBP2 (IntAct/BioGRID) [PMID 32296183]; GULP1 (BioGRID) [PMID 33961781].
PICK1 interacts with HDAC4 (IntAct/BioGRID) [PMID 32296183]; HEXIM2 (IntAct/BioGRID) [PMID 32296183]; HMBOX1 (IntAct/BioGRID) [PMID 32296183]; HMBS (IntAct/BioGRID) [PMID 32296183]; HMG20A (IntAct/BioGRID) [PMID 32296183]; HNF4A (BIND) [PMID 14988562]; HOPX (IntAct/BioGRID) [PMID 32296183]; HOXA5 (IntAct/BioGRID) [PMID 32296183]; HSD17B14 (IntAct/BioGRID) [PMID 32296183]; HSDL1 (BioGRID) [PMID 33961781]; HSF2 (IntAct/BioGRID) [PMID 32296183]; HSF2BP (IntAct/BioGRID) [PMID 32296183]; HTT (IntAct) [PMID 32814053]; HUNK (IntAct) [PMID 35914814]; ICA1 (IntAct/BioGRID) [PMID 26186194, 28514442, 33961781]; ICA1L (IntAct/BioGRID) [PMID 26186194, 28514442, 33961781]; ID2 (IntAct/BioGRID) [PMID 32296183]; IGSF3 (BioGRID) [PMID 33961781]; IHO1 (IntAct/BioGRID) [PMID 32296183]; IL16 (IntAct/BioGRID) [PMID 32296183]; ILF2 (IntAct/BioGRID) [PMID 32296183]; ILVBL (IntAct/BioGRID) [PMID 28514442, 33961781]; INO80B (IntAct/BioGRID) [PMID 32296183]; INO80E (IntAct/BioGRID) [PMID 32296183]; INPP5J (IntAct/BioGRID) [PMID 32296183].
PICK1 interacts with IP6K1 (IntAct/BioGRID) [PMID 32296183]; ISCU (IntAct/BioGRID) [PMID 32296183]; ISL2 (BioGRID) [PMID 33961781]; ITFG1 (BioGRID) [PMID 33961781]; ITGA2 (BioGRID) [PMID 33961781]; ITGA4 (BioGRID) [PMID 33961781]; ITGA5 (BioGRID) [PMID 33961781]; ITGA6 (IntAct/BioGRID) [PMID 26186194, 28514442, 33961781]; ITGA8 (BioGRID) [PMID 33961781]; ITGB1 (BioGRID) [PMID 33961781]; JAM2 (BioGRID) [PMID 33961781]; JAM3 (BioGRID/HPRD) [PMID 15811349, 33961781]; JRK (IntAct/BioGRID) [PMID 32296183]; KAT5 (IntAct/BioGRID) [PMID 32296183]; KCNJ6 (IntAct) [PMID 35914814]; KCTD1 (IntAct/BioGRID) [PMID 32296183]; KCTD6 (IntAct/BioGRID) [PMID 32296183]; KCTD9 (IntAct/BioGRID) [PMID 32296183]; KIAA1328 (IntAct/BioGRID) [PMID 32296183]; KIAA2013 (BioGRID) [PMID 33961781]; KIF4A (BioGRID) [PMID 33961781]; KIRREL1 (BioGRID) [PMID 33961781]; KLHL11 (IntAct/BioGRID) [PMID 26186194, 28514442, 33961781]; KLHL24 (BioGRID) [PMID 18692513]; L3MBTL2 (IntAct/BioGRID) [PMID 32296183].
PICK1 interacts with LCLAT1 (IntAct/BioGRID) [PMID 32296183]; LCN2 (IntAct/BioGRID) [PMID 32296183]; LDB1 (IntAct/BioGRID) [PMID 28514442, 33961781]; LGALS14 (IntAct/BioGRID) [PMID 32296183]; LMO1 (IntAct/BioGRID) [PMID 32296183]; LMO3 (IntAct/BioGRID) [PMID 32296183]; LONRF1 (IntAct/BioGRID) [PMID 32296183]; LPIN1 (BioGRID) [PMID 33961781]; LRRC73 (IntAct/BioGRID) [PMID 32296183]; LZTFL1 (IntAct/BioGRID) [PMID 32296183]; LZTS1 (IntAct/BioGRID) [PMID 32296183]; MAGEA1 (IntAct/BioGRID) [PMID 26186194, 28514442, 33961781]; MAGEA4 (IntAct/BioGRID) [PMID 32296183]; MAGEB4 (IntAct/BioGRID) [PMID 32296183]; MAP2K6 (IntAct/BioGRID) [PMID 32296183]; MAP3K4 (IntAct) [PMID 31413325]; MAPK9 (IntAct/BioGRID) [PMID 32296183]; MAPRE3 (IntAct/BioGRID) [PMID 32296183]; MAZ (IntAct/BioGRID) [PMID 32296183]; MBD3 (IntAct/BioGRID) [PMID 32296183]; MCM10 (IntAct/BioGRID) [PMID 32296183]; MEOX2 (BioGRID) [PMID 32296183]; MGME1 (IntAct/BioGRID) [PMID 32296183]; MID2 (IntAct/BioGRID) [PMID 32296183]; MNS1 (IntAct/BioGRID) [PMID 32296183].
PICK1 interacts with MOB3C (IntAct/BioGRID) [PMID 32296183]; MORF4L1 (IntAct/BioGRID) [PMID 32296183]; MORF4L2 (IntAct/BioGRID) [PMID 32296183]; MORN3 (IntAct/BioGRID) [PMID 32296183]; MOS (IntAct/BioGRID) [PMID 32296183]; MPZL1 (BioGRID) [PMID 33961781]; MRI1 (IntAct/BioGRID) [PMID 32296183]; MRNIP (IntAct/BioGRID) [PMID 32296183]; MSRB3 (IntAct/BioGRID) [PMID 32296183]; MSS51 (IntAct/BioGRID) [PMID 32296183]; MTA1 (IntAct/BioGRID) [PMID 32296183]; MTG1 (IntAct/BioGRID) [PMID 32296183]; NATD1 (IntAct/BioGRID) [PMID 32296183]; NCOA5 (BioGRID) [PMID 32296183]; NDE1 (BioGRID) [PMID 33961781]; NDEL1 (IntAct/BioGRID) [PMID 32296183]; NDRG2 (BioGRID) [PMID 33961781]; NDRG3 (IntAct/BioGRID) [PMID 26186194, 28514442, 33961781]; NDRG4 (BioGRID) [PMID 33961781]; NECAB2 (IntAct/BioGRID) [PMID 32296183]; NECTIN1 (IntAct) [PMID 26787460]; NECTIN2 (IntAct/BioGRID/HPRD) [PMID 15811349, 26186194, 28514442, 33961781]; NECTIN3 (BioGRID) [PMID 33961781]; NECTIN4 (HPRD) [PMID 15811349]; NEFL (IntAct) [PMID 31413325].
PICK1 interacts with NEK6 (IntAct/BioGRID) [PMID 32296183]; NELFA (BioGRID) [PMID 33961781]; NFS1 (IntAct/BioGRID) [PMID 26186194, 28514442, 33961781]; NLGN3 (IntAct/BioGRID) [PMID 21653829]; NME7 (IntAct/BioGRID) [PMID 32296183]; NMNAT1 (IntAct/BioGRID) [PMID 32296183]; NOC4L (IntAct/BioGRID) [PMID 32296183]; NPTN (BioGRID) [PMID 33961781]; OARD1 (IntAct/BioGRID) [PMID 32296183]; OPTN (IntAct/BioGRID) [PMID 32296183]; OSBP2 (IntAct/BioGRID) [PMID 32296183]; OSGIN1 (IntAct/BioGRID) [PMID 32296183]; OSTF1 (BioGRID) [PMID 32296183]; PAFAH1B3 (IntAct/BioGRID) [PMID 32296183]; PAX6 (IntAct/BioGRID) [PMID 32296183]; PBX4 (IntAct/BioGRID) [PMID 32296183]; PCBD1 (IntAct/BioGRID) [PMID 32296183]; PDCD5 (IntAct/BioGRID) [PMID 32296183]; PDS5A (IntAct/BioGRID) [PMID 32296183]; PEBP1 (IntAct/BioGRID) [PMID 32296183]; PHF19 (IntAct/BioGRID) [PMID 32296183]; PIBF1 (BioGRID) [PMID 32296183]; PKD2 (IntAct/BioGRID) [PMID 26186194, 28514442, 33961781]; PKN1 (IntAct/BioGRID) [PMID 32296183]; PKNOX2 (IntAct/BioGRID) [PMID 32296183].
PICK1 interacts with PLEKHA7 (IntAct/BioGRID) [PMID 32296183]; PLXDC2 (BioGRID) [PMID 33961781]; PNKP (IntAct/BioGRID) [PMID 32296183]; PNO1 (IntAct/BioGRID) [PMID 32296183]; POLL (IntAct/BioGRID) [PMID 32296183]; POLR3C (IntAct/BioGRID) [PMID 32296183]; PPARA (BioGRID) [PMID 32296183]; PPFIA1 (BioGRID) [PMID 33961781]; PPL (IntAct/BioGRID) [PMID 32296183]; PPP3R1 (BioGRID) [PMID 18755154]; PRKACB (BioGRID) [PMID 33961781]; PRKAR1B (BioGRID) [PMID 33961781]; PRKCA (BioGRID/HPRD) [PMID 9405395, 11007882]; PRKCG (IntAct/BioGRID/HPRD) [PMID 16713569]; PRKN (BioGRID) [PMID 17553932, 29987020]; PRLHR (IntAct/BioGRID/HPRD) [PMID 11641419]; PRPF18 (IntAct/BioGRID) [PMID 32296183]; PRPF31 (IntAct/BioGRID) [PMID 32296183]; PRPF40A (IntAct/BioGRID) [PMID 32296183]; PRXL2C (IntAct/BioGRID) [PMID 26186194, 28514442, 33961781]; PSMA1 (IntAct/BioGRID) [PMID 32296183]; PSME3 (IntAct/BioGRID) [PMID 32296183]; PTEN (IntAct/BioGRID) [PMID 21653829]; PTRH1 (IntAct/BioGRID) [PMID 32296183]; QARS1 (IntAct/BioGRID) [PMID 32296183].
PICK1 interacts with QSOX1 (BioGRID) [PMID 33961781]; QSOX2 (IntAct/BioGRID) [PMID 26186194, 28514442, 33961781]; RAD51D (IntAct/BioGRID) [PMID 32296183]; RASAL3 (IntAct/BioGRID) [PMID 32296183]; RASSF7 (IntAct/BioGRID) [PMID 26186194, 28514442, 33961781]; RBPMS (BioGRID) [PMID 33961781]; RCAN1 (IntAct) [PMID 35914814]; REEP6 (IntAct/BioGRID) [PMID 32296183]; REL (IntAct/BioGRID) [PMID 32296183]; RFC3 (IntAct/BioGRID) [PMID 32296183]; RIMS3 (IntAct/BioGRID) [PMID 32296183]; RIN1 (IntAct/BioGRID) [PMID 32296183]; RNF181 (BioGRID) [PMID 33961781]; RNF8 (IntAct/BioGRID) [PMID 32296183]; RNPS1 (IntAct/BioGRID) [PMID 32296183]; ROBO3 (BioGRID) [PMID 32296183]; ROPN1 (IntAct/BioGRID) [PMID 32296183]; RPIA (IntAct/BioGRID) [PMID 32296183]; RPP25 (IntAct/BioGRID) [PMID 32296183]; RRP8 (IntAct/BioGRID) [PMID 32296183]; RUNX1 (IntAct) [PMID 35914814]; RXRB (IntAct/BioGRID) [PMID 32296183]; RXRG (IntAct/BioGRID) [PMID 32296183]; S100A2 (BioGRID) [PMID 33961781]; SACS (IntAct/BioGRID/HPRD) [PMID 16713569].
PICK1 interacts with SCAND1 (IntAct/BioGRID) [PMID 32296183]; SCNM1 (IntAct/BioGRID) [PMID 32296183]; SDC1 (BioGRID) [PMID 33961781]; SEMA3B (IntAct/BioGRID) [PMID 32296183]; SEPTIN1 (IntAct/BioGRID) [PMID 32296183]; SERBP1 (IntAct/BioGRID) [PMID 32296183]; SERTAD1 (IntAct/BioGRID) [PMID 32296183]; SERTAD3 (IntAct/BioGRID) [PMID 32296183]; SEZ6L2 (BioGRID) [PMID 33961781]; SH2D4A (IntAct/BioGRID) [PMID 32296183]; SH3GLB2 (IntAct/BioGRID) [PMID 32296183]; SHANK3 (IntAct/BioGRID) [PMID 21653829]; SHFL (IntAct/BioGRID) [PMID 32296183]; SLC6A2 (IntAct) [PMID 11343649]; SLC6A3 (IntAct/BioGRID/HPRD) [PMID 11343649]; SLC6A4 (IntAct) [PMID 11343649]; SLIRP (IntAct/BioGRID) [PMID 32296183]; SLX9 (IntAct/BioGRID) [PMID 32296183]; SMARCA2 (IntAct/BioGRID) [PMID 21653829]; SMARCB1 (IntAct/BioGRID) [PMID 32296183]; SMARCD1 (IntAct/BioGRID) [PMID 32296183]; SNRNP25 (IntAct/BioGRID) [PMID 32296183]; SNRNP70 (IntAct) [PMID 31413325]; SNRPA1 (IntAct/BioGRID) [PMID 32296183]; SNRPB2 (IntAct/BioGRID) [PMID 32296183].
PICK1 interacts with SNW1 (IntAct/BioGRID) [PMID 32296183]; SPANXN2 (IntAct/BioGRID) [PMID 32296183]; SPATC1L (IntAct/BioGRID) [PMID 32296183]; SPEG (IntAct/BioGRID) [PMID 32296183]; SPTBN1 (IntAct) [PMID 31413325]; SSBP2 (BioGRID) [PMID 33961781]; SSBP3 (BioGRID) [PMID 33961781]; SSBP4 (BioGRID) [PMID 33961781]; SSNA1 (IntAct/BioGRID) [PMID 32296183]; STIL (BioGRID) [PMID 33961781]; STK19 (IntAct/BioGRID) [PMID 32296183]; STK4 (IntAct/BioGRID) [PMID 32296183]; SYT17 (IntAct/BioGRID) [PMID 32296183]; TAF1 (BIND) [PMID 12808131]; TANK (IntAct/BioGRID) [PMID 30561431]; TBC1D22B (IntAct/BioGRID) [PMID 32296183]; TBC1D26 (BioGRID) [PMID 32296183]; TBC1D7 (IntAct/BioGRID) [PMID 32296183]; TBK1 (BioGRID) [PMID 33961781]; TBKBP1 (BioGRID) [PMID 33961781]; TCEA2 (IntAct/BioGRID) [PMID 32296183]; TCEANC (IntAct/BioGRID) [PMID 32296183]; TCEANC2 (IntAct/BioGRID) [PMID 32296183]; TCP10L (IntAct/BioGRID) [PMID 28514442, 33961781]; TDO2 (IntAct/BioGRID) [PMID 32296183].
PICK1 interacts with TEX101 (IntAct/BioGRID) [PMID 32296183]; TFIP11 (IntAct/BioGRID) [PMID 32296183]; THAP5 (BioGRID) [PMID 33961781]; THAP6 (IntAct/BioGRID) [PMID 32296183]; THAP7 (IntAct/BioGRID) [PMID 32296183]; TLE5 (IntAct/BioGRID) [PMID 32296183]; TLNRD1 (IntAct/BioGRID) [PMID 32296183]; TMF1 (IntAct) [PMID 31413325]; TOP3B (BioGRID) [PMID 35748872]; TPM4 (IntAct/BioGRID) [PMID 32296183]; TRAF3IP1 (IntAct) [PMID 31413325]; TRAF4 (IntAct/BioGRID) [PMID 32296183]; TRAF5 (IntAct/BioGRID) [PMID 32296183]; TRIM44 (IntAct/BioGRID) [PMID 32296183]; TRIM54 (IntAct/BioGRID) [PMID 32296183]; TRIML2 (IntAct/BioGRID) [PMID 32296183]; TRMT2A (IntAct/BioGRID) [PMID 32296183]; TSC1 (IntAct/BioGRID) [PMID 21653829]; TSC2 (IntAct/BioGRID) [PMID 21653829]; TSGA10IP (IntAct/BioGRID) [PMID 32296183]; TSN (IntAct/BioGRID) [PMID 32296183]; TSTD2 (IntAct/BioGRID) [PMID 32296183]; TTC23 (IntAct/BioGRID) [PMID 32296183]; TTC23L (IntAct/BioGRID) [PMID 32296183]; TUBA8 (BioGRID) [PMID 32296183].
PICK1 interacts with TXNDC9 (IntAct/BioGRID) [PMID 32296183]; TXNL4B (IntAct/BioGRID) [PMID 32296183]; TYW3 (IntAct/BioGRID) [PMID 32296183]; UACA (IntAct/BioGRID) [PMID 26186194, 28514442, 31413325, 33961781]; UBE2E3 (IntAct/BioGRID) [PMID 32296183]; UBE2K (IntAct/BioGRID) [PMID 32296183]; UBQLN4 (IntAct/BioGRID/HPRD) [PMID 16713569]; UGCG (BioGRID) [PMID 26186194, 33961781]; USHBP1 (IntAct/BioGRID) [PMID 32296183]; USP2 (IntAct/BioGRID) [PMID 32296183]; USP4 (BioGRID) [PMID 33961781]; USP7 (IntAct/BioGRID/HPRD) [PMID 16713569]; UTP3 (IntAct/BioGRID) [PMID 32296183]; UTS2 (HPRD) [PMID 12508107]; VAX1 (IntAct/BioGRID) [PMID 32296183]; VEZF1 (IntAct/BioGRID) [PMID 32296183]; VPS25 (IntAct/BioGRID) [PMID 32296183]; WDCP (BioGRID) [PMID 33961781]; WDR41 (BioGRID) [PMID 33961781]; WT1 (IntAct/BioGRID) [PMID 32296183]; XKRYP7 (BioGRID) [PMID 33961781]; XPA (IntAct/BioGRID) [PMID 32296183]; YES1 (IntAct/BioGRID) [PMID 32296183]; YPEL2 (IntAct/BioGRID) [PMID 32296183]; YTHDC1 (IntAct/BioGRID) [PMID 32296183].
PICK1 interacts with ZBED1 (IntAct/BioGRID) [PMID 32296183]; ZBTB2 (IntAct/BioGRID) [PMID 32296183]; ZBTB24 (IntAct/BioGRID) [PMID 32296183]; ZBTB49 (IntAct/BioGRID) [PMID 32296183]; ZC3HC1 (BioGRID) [PMID 33961781]; ZFHX3 (IntAct/BioGRID) [PMID 32296183]; ZFP2 (IntAct/BioGRID) [PMID 32296183]; ZFP91 (BioGRID) [PMID 32296183]; ZMAT2 (IntAct/BioGRID) [PMID 32296183]; ZMYND12 (IntAct/BioGRID) [PMID 32296183]; ZNF165 (IntAct/BioGRID) [PMID 32296183]; ZNF17 (IntAct/BioGRID) [PMID 32296183]; ZNF205 (IntAct/BioGRID) [PMID 32296183]; ZNF24 (IntAct/BioGRID) [PMID 26186194, 28514442, 33961781]; ZNF250 (IntAct/BioGRID) [PMID 32296183]; ZNF264 (IntAct/BioGRID) [PMID 32296183]; ZNF276 (IntAct/BioGRID) [PMID 32296183]; ZNF286A (IntAct/BioGRID) [PMID 32296183]; ZNF329 (IntAct/BioGRID) [PMID 32296183]; ZNF330 (IntAct/BioGRID) [PMID 32296183]; ZNF35 (IntAct/BioGRID) [PMID 32296183]; ZNF408 (IntAct/BioGRID) [PMID 32296183]; ZNF410 (IntAct/BioGRID) [PMID 32296183]; ZNF414 (IntAct/BioGRID) [PMID 32296183]; ZNF417 (IntAct/BioGRID) [PMID 32296183].
PICK1 interacts with ZNF438 (IntAct/BioGRID) [PMID 32296183]; ZNF446 (BioGRID) [PMID 33961781]; ZNF497 (IntAct/BioGRID) [PMID 32296183]; ZNF524 (IntAct/BioGRID) [PMID 32296183]; ZNF575 (IntAct/BioGRID) [PMID 32296183]; ZNF576 (IntAct/BioGRID) [PMID 32296183]; ZNF593 (IntAct/BioGRID) [PMID 32296183]; ZNF624 (IntAct/BioGRID) [PMID 32296183]; ZNF691 (IntAct/BioGRID) [PMID 32296183]; ZNF71 (IntAct/BioGRID) [PMID 32296183]; ZNF764 (IntAct/BioGRID) [PMID 32296183]; ZNF774 (IntAct/BioGRID) [PMID 32296183]; ZSCAN21 (IntAct/BioGRID) [PMID 32296183]; ZSCAN23 (IntAct/BioGRID) [PMID 32296183]; ZZZ3 (IntAct/BioGRID) [PMID 32296183].
PICK1 is in a complex with GRIA2 (CORUM) [PMID 16055064]; GRIP1 (CORUM) [PMID 16055064].